Organism: Mus musculus (genes given as human orthologs)
Source: Harmonizome dataset Allen Brain Atlas Adult Mouse Brain Tissue Gene Expression Profiles
Set type: tissue
Association: gene-tissue associations by differential expression of gene across tissues
Measurement: gene expression by in situ hybridization

High expression (928):
SLC22A15 MMP19 TLR5 TMEM230 EIF3D LY75 PGP AQP9 UNC93A COPG2 PHKG1 ZNF502 EIF5 MRE11 ABCF2 ATP6V0B PKD1L3 DYNLT2B HS3ST1 ZNF707 MPHOSPH8 CSDE1 KCNA7 TTC9 ATG14
CHP1 RTN2 MPP1 STXBP1 NME2 NDUFB10 HERC6 NAPG FANCA CD46 RGSL1 MEN1 SZT2 TCP11L1 KCNA10 ARHGEF10L TTC1 ECSCR METTL24 KIF26B E4F1 HMGA1 BRAT1 LYNX1 LMLN
XIAP KLRG2 TFRC FOXD2 ASB5 COMMD9 RNF168 GLT1D1 PRLHR ANGPTL6 SNAP91 PSMC6 IRF9 FBXO27 CRPPA ST3GAL3 SCARB1 OLFM4 MMRN2 DNMT3A PPP2R3C HS6ST1 DOP1B CCDC43 SDR16C5
DNAI7 DHX37 CDCA4 ATP5F1C EIF3F MYPOP LIPE PRKAB1 CLCN3 ASB11 GPR157 SLC5A6 YRDC GOT2 FCAMR LRRN4 MRPL19 MRPL51 SLX4 MTMR3 NEB SLC35B4 HARS1 PIGX CBY2
KDM5D DENR MRPL10 AANAT MYLK4 NR1D1 RAN ATP6V0E2 MRPS2 PDE8A GFUS YWHAH TANGO6 RSAD2 NRF1 ARID3A PYGO2 COPS9 MYC SLC4A8 C1QBP VCP BCL2L12 NFE2L2 RXFP4
MLLT11 ARHGAP35 MAP1A KLF1 SIGLEC9 SLC11A2 ZW10 CLINT1 CDC42BPB SNF8 RSPO3 RARA UBD NUAK2 SELENOV ASB6 RND2 ZBTB40 CLN8 NKIRAS2 COQ3 GJA3 SRXN1 BRICD5 TMEM139
GLRX3 ABCD4 ABT1 TMEM140 HAO1 KIAA2013 SIPA1L2 WNT2B F11 PLG SLC25A3 SETBP1 CAPN3 LIPT2 MAP4K4 NIT1 PRSS42P PSMD11 SEMA4A SLC12A8 ACRBP KATNBL1 TAT RANBP17 EME1
VSNL1 TLR8 KLC1 TBC1D9B SLC38A12 RHOV NDUFAF5 SPDL1 CLTB UQCRFS1 TMCO5A TAS2R1 FKTN ADCY10 SLC6A14 PPM1K STK31 AURKAIP1 TMED5 ACAD9 FOLR2 ATP6V1H COPS6 PIKFYVE FDX1
PRPF8 DEXI E2F6 SIT1 ETV3 BMP5 HAPLN1 ZIK1 CISD1 ATXN7L3 THADA ADD2 STOX1 H3C8 VNN1 HSCB ADM FGF20 LSP1 RNF208 SCAMP3 KRT12 STAB2 FAM111A SGCG
C3 DCUN1D3 PEX11B YWHAB CCDC185 TOP2A HECTD1 UBA3 PNLIPRP1 SURF1 KLHDC2 MEA1 SHOC2 KLHL24 MRAP2 PEBP4 DPP9 NFAM1 APBA1 CRISPLD2 MRPS12 SYNRG LVRN ZMPSTE24 IFT22
ZNF408 TMT1A UPF3A C1QL4 SMIM20 HECTD2 SPOCK2 PAQR4 WNT1 KIAA1614 RUSF1 TMEM43 CRYGS C4orf50 STX19 TRMT11 EPGN MGAT5 STAT2 EEF2 KPNA2 KRT4 LCMT2 SRP54 UAP1
APC2 SPDYA PRRX2 BACE2 EPS8L3 TIGD4 PNPO ANO4 RRP12 FLT1 PRDX5 TBC1D23 G0S2 CRADD C2CD4A OCIAD1 TAAR2 LAMTOR2 ZBTB7A KCNA1 GGT6 SRP14 SMU1 JUND WNT10B
KCNK10 SPRYD3 THY1 TPRKB ATP5F1A SH3BP5L KCNA3 GBA1 WDR70 HLCS CTSW TIMM13 HSD17B7 ZNF275 PPP2R1B RBIS ETHE1 PRKD1 KIF1A PCSK7 SLC39A6 CCNA1 POC1B ERAS SLU7
FADS3 KLHDC10 ZNF654 PNKD ZBTB18 CLHC1 CSK COPS3 USP5 BMPR2 REN ST8SIA4 ESF1 ASPN TYW2 USP15 PLEKHS1 ZNF559-ZNF177 IARS2 SLIRP MAEA SLC2A3 LARP6 RAI1 NDUFS8
ARL4C C10orf71 STIL SLC7A1 PPIA COXFA4 GPAT4 GALNT12 EFTUD2 PLK1 GPCPD1 LMNB1 NRCAM COQ5 LAMP1 LCN10 DTX3L WNT4 TFDP2 C21orf91 BICDL1 DHDDS TMPRSS5 TLR7 AZIN2
FAM168B GEMIN5 SCG3 GAS1 TMED4 PPP1CB B4GALNT2 VEPH1 INO80D S100A4 BPIFA3 ARAP3 CMPK2 TRMT10A UROD NIPA2 GP9 PSMB7 CRLF2 IRAK1 GDI2 MS4A6A PTGDR2 TMCC2 G6PD
URB2 PTPN18 MSH2 KPNA1 JAK3 DOK4 GNAT3 NOD2 CDC50A OTOG BTD KLHL12 TNFRSF11B CCT8 UTF1 GPX5 ENTR1 PCYT1B PLCD1 SLC15A5 MGME1 ODF2L DOCK8 ZBTB21 PLEKHB2
AAAS PLK3 NFX1 ZSCAN22 ABRAXAS2 HMGXB3 GPBP1L1 SNRPB2 FBXW2 DDR1 EIF1B TEAD1 PARP16 ZNF771 CEP164 TADA3 ZBTB7C B4GALNT3 KBTBD3 CARMIL2 EIF4G2 ST3GAL1 MC3R MYO1F ADAMDEC1
GHSR ME3 SAXO4 KANSL2 GPER1 C16orf86 SLC6A15 FRMD5 OOSP2 MAP3K20 TVP23A ZNF24 SIAH2 CEP170B MFSD6 IRX2 HOXA9 TXLNG SLC38A2 NAIF1 ANXA4 KLC2 BBC3 EIF5A2 BBS7
MOSPD3 PTPRT MLXIPL IL12RB1 CADPS GSDMD ABCC6 SDHD SCPEP1 MYH13 DDIT4 P2RX3 BPNT2 ABCA7 BCL6B PAQR7 ABCF1 ABCC2 WDR31 ZZZ3 SEC31A MTDH OPA1 CS HGH1
STX12 IL21R BMPR1B UBXN11 SCAND1 TRAF7 ING1 PIGK MMEL1 SLC6A16 TAP1 FRMPD1 MMP15 RAB11FIP5 DIPK1A CYP26B1 CCNE2 CPTP DMP1 CASP8AP2 TUFM RAP1GDS1 MAP4K5 SERPINA3 ARL5B
SLC16A10 TARS1 SLC25A11 CDCP2 SYN3 ARMCX5 HYPK SCFD1 HLX APOBR LPCAT4 DIP2B TBC1D5 FOXI2 RAB32 STX11 SH3BGRL2 ATG3 MIMS1 CNR2 FREM2 MYB PBRM1 TMEM65 TCIM
ABTB2 FAM170B RPL13A MROH6 CYBC1 PPIH DNAJB4 DPT COL2A1 TSC22D2 TXNRD3 APP CDC5L LATS1 MED8 LOC100505478 PDPN CLTA ZYX ETNK1 CCDC47 CIMAP1D CCDC83 TULP1 MEOX1
UGP2 SIAH3 SEC16B MIA2 SULT4A1 TEK RNF34 REEP5 SRPRB PDCD11 OAS3 SIK3 SMIM12 MRPS18B COX4I1 IL21 WDR81 PAK2 PTBP2 HOXC4 ITGAX ASAH1 GLB1L3 CANT1 ERMARD
NR1H3 PSMD6 BDP1 REEP1 SUDS3 SLC4A3 SUPT3H PPP1R14D AGAP1 SPATA20 TUBB4A ADCY3 FAM174A CYP2R1 NAALADL1 MSGN1 PRKAR2A MCU OLIG3 SLC38A4 OSTF1 CER1 MSH6 NDUFV1 MSX2
PAPLN EAF1 EIF4G3 PREP TBX15 FEZ2 TNFRSF21 ABHD14A ATG4B GARIN2 TCF25 FASTK USP18 SLC9A8 WDR7 UQCRHL ATRX MIF DCN VRTN IRX1 LIMS1 PINX1 ASB2 ATIC
OSCP1 ATP4A PDE6C EVX1 MTOR KAT5 GABARAP TRIOBP RASSF5 RIC8A ITPR3 DTD1 CTHRC1 SNX19 MICU3 TTLL12 TWNK CIDEA LOC100132146 YJU2B DEPTOR GOT1 SMG8 KANK1 RTL8B
EMC8 CMAS PITRM1 RIN2 TAF13 TMC4 ANKLE1 FECH RPS27A APOL6 TIPRL PRELID3A PTDSS1 DIO1 C12orf60 SLC25A25 NKPD1 RSRC1 VPS41 TCF20 SEZ6L2 IQSEC1 ULK1 ADAMTS14 DKK4
PHF20 EPPK1 ARHGDIG AARS1 MOAP1 RTL8C APBB2 SNCG TSC22D4 CDH7 MAP2K2 ZSWIM9 MATN3 ZC3HC1 STMN3 USP20 COIL EIF4ENIF1 SYCP3 NRG3 GMFB DUT CFAP298 CR1L OR52L1
SGPL1 SRGAP3 EIF2S2 RPS16 IL10RA UBLCP1 GALNT4 TINAG SLC27A2 ANGPTL2 UFC1 BBS2 MMAA C16orf54 PADI2 TFEC GSR SLC16A6 PUS7 TULP4 CCDC174 MCC CPLX1 ARF4 NOL7
PIGZ MAP6 NAE1 ATP13A2 IPO4 COX10 BRSK1 PPARG TPI1 CD302 FAM120B AEN CDR2 KREMEN2 VPS4A SEPTIN14 AUH RWDD4 MED4 EEA1 DDX60 MEPE UBE2Q2 TTC34 METTL15
AQP11 TMEM267 AMPD1 TAS2R38 NDUFAF2 LRP11 TAF1B MGARP VSX2 PALM2AKAP2 MRPS18A PREB FAM163A LRRC14 DRAXIN DPYSL2 EHMT1 ODAD3 KLHL15 PAK4 TMUB2 SAT2 VPS35L NKRF MINDY1
BEX3 REC8 SCN9A SFR1 DEPDC7 HDAC3 MOCS2 TBC1D15 ESS2 DDI2 RBKS SLC38A1 KAZALD1 PTRHD1 ITGA9 RAB7A MBNL3 THOP1 WEE2 EIF5B RAD17 GPR108 ADGRE1 TRIM16 ANKRD33
KIN MTERF3 C5orf63 MIA3 TSPAN17 ODR4 PAX4 GPHA2 CEP57 C1QTNF5 KLHL27 HELZ SLC25A12 C12orf71 ADAMTS3 APAF1 ENO1 XPNPEP2 JAG2 CNDP1 CBX8 PRKDC ARHGAP44 NRG4 SPACA4
PHKG2 RNASEH2B HOXB5 DNAJC9 SNAPIN TGFB3 TMEM62 TPCN2 FES NUDT18 PLAAT3 HDLBP TRIM10 DBNL FGF19 SLC28A1 DMWD RACK1 LOC101928220 MRPL47 ZNF446 KDM2B MORF4L1 PDK3 ELOVL6
ALS2CL UFSP2 KPNB1 PRKAA1 KRT73 CBY3 CXCL16 SLC35F6 SLC3A2 MARF1 ILRUN FAM169A CHPF STARD9 NEFH CCKAR AVL9 FANCE TTC39B MTF1 PAX9 DCAF8 MRPS35 FAM217A UBE2N
TPD52L2 GFI1B PHOSPHO1 APLP1 KCNA2 ZNF519 DUSP28 ENOX2 NFXL1 TTBK2 CTBP1 KRT28 DBT OPTN TRIM72 SLC25A39 MTAP PALB2 CXCL3 PIH1D1 RCC1L RGS10 RCL1 ARL14 KCP
TSEN54 PDLIM2 CYSLTR1

Low expression (656):
NOX4, PCDHGA8, CLPS, DERL2, LNX2, ENAM, NAGPA, CILK1, MSR1, MMP14, PLA2G2F, SDC2, CCDC125, APH1B, EXOSC10, FNDC8, STAT6, RTL6, H2BC17, TBC1D20, ST14, SPATS2, LSR, ZBTB22, ALDH6A1,
KDM3A, RIC1, GDPD4, ARHGEF5, TLL1, NEURL3, C5orf46, WHR1, LRPAP1, METTL25B, PCDHGC3, DHRS7B, CD300E, SIX5, CHD3, ELMO2, LRP1, PLEKHG6, KRT5, RNF135, SYNE2, ZCCHC9, CASQ2, COMMD7, PSD2,
INHA, TRIM45, TEX56P, SIRAL2, ACAD10, PPFIBP1, MND1, RCN3, CHRAC1, MACROH2A1, NOP2, GRTP1, MAD2L1BP, SLC1A5, PPAT, EFNB1, ASGR2, ELAPOR1, SRSF10, ATF7IP, GNL2, MAST3, DNAJC4, TDRD5, GAMT,
H2AC4, REC114, TMEM245, GPX8, THBS2, MMP28, TACC3, CDC42SE1, SLC6A1, NOS2, YY1, GABRA1, C7, KCTD11, SACK1C, KAT2A, RSBN1, STAT5B, KRT79, CES3, FGF7, RELL1, SETD4, ECT2, SERPINB4,
DMRTB1, DSG1, SYBU, ACADVL, NME7, ANKRD23, SSRP1, IL1RAP, PRRT4, TMEM47, F2RL1, ZDHHC7, API5, MIF4GD, SPATA2, CLCA1, RPP25L, ST8SIA6, ARIH2, EMSY, SORCS3, SDHC, MTARC1, SOX18, TRAT1,
H2BC18, ARL13A, ARID4A, GUCY2C, ARHGEF6, OTOP1, SLC46A3, RNASE1, ERLEC1, DGKA, CD47, OR9A2, SLC16A13, PAPOLG, MLLT3, NIPAL2, UBAP2, PTPMT1, ZNF43, CNOT9, ADNP2, KPTN, LPL, ABHD16B, HACL2,
RBPMS, CD79A, TSKU, C1QC, DCLRE1A, ITPRIPL2, MTMR1, EIF3C, CSNK2A1, TMED7, MXD4, CDH12, SPMAP1, ALG3, RNF141, ZNF334, TMEM82, TSPYL1, ATN1, OR10W1, LZTR1, EPHA10, SYT17, LTBP4, MFAP3,
TDP1, CDT1, EEF1G, KDM5B, IL17RE, SETDB1, SLITRK5, TRIM6, JAZF1, SASH3, MYCL, CDK5R2, GPRC5C, HEPHL1, KCNJ9, SIX3, MEGF6, NPEPPS, OXCT1, HM13, NR2F1, SLC25A23, EXT2, RTN4, PTPRA,
C7orf25, SMARCD1, OLFML3, CDK17, TEX9, FAM20B, LYSMD4, SLC71A2, ITGB8, ALAS1, RBM45, CBX7, WNT3A, TRPA1, KCTD12, VTN, PTPN6, AGPAT5, NDEL1, EPYC, DCAF12, YTHDF3, VPS52, RPL22, POFUT3,
C1orf54, SOX9, FAM107A, WDR83, GAL3ST2, PRPF6, FOXC1, HNRNPH3, CEMIP, VAMP7, WNT2, OCEL1, PRDX6, BBS9, MFSD2A, CNFN, PIM1, CNOT7, IFITM5, MICOS13, TMEM120A, AP1M2, TJP2, EPS8L2, AGR3,
NUP107, FAM110C, SPAG16, ZFP57, SLC25A18, BCL7A, DLG5, DGKZ, CAVIN3, HMGN1, NWD1, SPEF1, P3H3, SHTN1, TAFA3, CDC42EP1, ELK4, PABPN1, SLMAP, ABRAXAS1, DDX41, RASSF10, MS4A2, SDCCAG8, RSPH14,
DGKH, PLAGL1, EPB41L2, SNRNP35, NHLH2, DZIP3, CDCA3, ZNF250, LHPP, RASGRP4, COL1A1, EID1, ESYT2, NR4A3, DSN1, SMAP1, USP4, PSMD14, CA5A, RLN1, UBL7, ROM1, PARP6, BTNL2, MOXD1,
TRAM1, TRIM55, VPS45, SULF2, SLC7A7, TTC23L, POU2F2, SLC16A11, SPIRE1, DDX3X, TMEM222, WFS1, TFCP2L1, ATP13A1, CDPF1, A3GALT2, LRRTM1, PDE4DIP, AKAP8L, PRDM16, ITPA, CDC23, RHBDD1, FAM220A, SPG21,
RPE, MED29, MESP1, SPATS2L, ESAM, ST18, SLC35G6, PIK3R2, OTUD4, KRI1, REEP3, C10orf53, LACC1, SNX24, PSMG3, UGT2A2, FKBP1A, CDC40, AGXT, PDE5A, FLAD1, HNRNPL, C1QA, COMMD3, SUMO2,
INO80, PDS5B, LOXL3, KCNF1, SYDE2, COQ8A, LONRF3, ACVRL1, THAP2, H2AC25, ASRGL1, TCEANC, METTL23, SLC38A10, CLEC11A, FLI1, PCED1B, UBTD2, PRRG3, PRR3, RIMS3, TNNT1, GRIN2B, SIKE1, RNF8,
CYP2C8, NCOA1, ATP6V0D1, USP24, AMOTL2, RBM10, EFNA1, CCDC116, KLHL28, TYROBP, HSD17B4, FBXL7, MAF1, STXBP4, ADIPOQ, B3GAT1, EDNRA, GRID2, ZNF365, CHPF2, KMT5B, IFT57, HPDL, BCLAF1, P4HB,
MED25, LARGE2, ELL, SRPX2, NPHS2, ZNF12, UBL4B, AMMECR1L, MARCHF7, PPA2, KAT14, GPR50, SPON1, ADORA2B, PUM2, SPAM1, CD37, IGFBP4, CYBB, ALDH4A1, VPS9D1, ACAD8, CLP1, CDC27, CAPN6,
POMGNT1, TENT5A, PCNX1, TOM1, SLC17A9, MAT2B, FPR2, GRK6, SOX8, GPBP1, NADSYN1, METAP2, MAU2, NIBAN2, KCNG2, GRIN2C, DCAF12L2, DYNC1LI1, HECA, SNRNP70, MLF2, RAC2, TMEM202, IQCE, PES1,
WFIKKN2, RCBTB1, FAM32A, ITGB7, HOOK1, FUBP1, IL38, PTHLH, KLHDC3, HCFC2, MYEF2, MRPS16, IFIT2, C5AR2, H2BC4, ELP6, KIF27, RARS2, LYPLAL1, ATAD1, DYNLT3, EFCAB9, ZNF644, RNASEL, ANKRD42,
SMAD3, TSNAX, TBC1D22A, TMEM164, DPY19L3, IFITM3, FIRRM, ARSB, TMEM106B, MYADML2, FUCA1, ATG13, RRP7A, FAP, CTDSP2, ACKR5, TOGARAM2, P4HA1, ANTXR2, ULK4, PDZRN4, CARNMT1, CSMD1, SEC61A1, SUCO,
CTSF, ALKBH4, PIGL, TIAL1, CABIN1, DDX5, ALCAM, ANO1, FZD4, KDELR1, ABHD13, MTO1, AQP3, FLCN, DDAH1, RGS13, CLDN19, MPV17L2, UQCC2, OR2T1, MCCC1, B4GALT3, UQCRC2, SELPLG, IGF2,
B3GNT3, ZNF280D, CCDC60, FKBP10, LAPTM5, RGS12, ADGRL3, KLK5, RSF1, CYP7B1, BACE1, LECT2, GAPVD1, HSD17B10, NUCKS1, RDH5, RAC1, HSPG2, MAP10, PLPP5, ABCA8, AZI2, SLC27A1, LDB2, SHANK3,
PPARA, RRS1, DCAF13, POLR2K, SDHAF2, BAZ1B, NYX, GRIK2, ANAPC4, PTGIS, TSPAN33, UBE2H, EHHADH, MAFF, SQOR, LAMA5, NAGLU, TBC1D13, HNRNPLL, ARSI, HIGD1B, TUBGCP5, DNAI4, CTNNA1, GPRC6A,
KCNIP3, NPTX2, KCNK15, SLC6A20, PSD3, UNC13B, DDX31, RNASE12, DNASE1L3, CEP112, MPV17L, NAB1, C18orf54, BANP, AK2, SFRP5, UNC79, COX7A2, FAM133B, CKAP2, VPS8, GYPC, RPGR, THOC2, TREM2,
MBIP, REEP2, ZIC2, AGBL3, KRT81, EPN2, ZNF717, TANGO2, ZNF397, LRRC38, APBA3, ECRG4, MRPS17, AMN1, RGS7BP, TMEFF2, ORAI3, ZNF593, PAWR, NUDT11, DCTN5, MMP10, IL13RA1, FLJ22184, TBKBP1,
ARK2N, MCRIP1, SNX2, PCED1A, RP1L1, MAFB, HNRNPH1, CDCA5, ZNF205, BPIFA2, KCTD16, CSNK1G1, UBP1, HNRNPDL, AADAT, DCLK2, FNDC9, WASHC3, NEDD1, TAFA2, OR1L8, CUL2, C1QTNF4, SFSWAP, WLS,
BLNK, GIMAP6, ASPSCR1, CERCAM, GRK3, SAP130

Set: r9 part of the basolateral reticular formation
